Set: CCDC115-CDG ORPHA:468684
Species: Homo sapiens
Database: Enrichr library Orphanet Augmented 2021
Set type: genes associated with a disease
Resource: http://www.orphadata.org/

Genes (101):
ABT1, AIP, ARLN, ARPC3, ARPC4, ATP6V0B, ATP6V0D1, ATP6V1F, ATP6V1G1, B3GALT4, BACC1, BBLN, BLOC1S1, BORCS6, BRK1, CCDC28A, CDKN2D, CHMP4A, CIB1, CNOT8, CNPPD1, COMMD5, COMMD7, COX14, COX4I1,
CYB561D2, DAZAP2, DEDD2, EAPP, FAM32A, GABARAP, GOLGA7, GPR108, GRB2, GSTK1, HCST, HIGD2A, ICAM3, IGFLR1, ING4, LAMTOR1, LAMTOR4, LSM10, MED11, MIF4GD, MRPL54, NECAP2, NUDT16L1, OST4, OSTF1,
OXLD1, PEF1, PEX11B, PEX39, PFDN5, PIP4P1, POLR2G, POLR3GL, PPP1R11, PRR13, PSMB10, PSME1, R3HDM4, RAB4B, RGS19, RHOG, RNASEK, RNF113A, RNF181, SARAF, SDR39U1, SH3BGRL3, SHLD1, SLC61A1, SLC66A3,
SMDT1, SMIM29, SNAPIN, SNX11, SNX17, SPSB3, SS18L2, SURF1, TBCC, TEN1, TEX264, TMEM179B, TMEM219, TMEM35B, TMEM50A, TMEM9B, TRADD, TRAPPC6A, UBE2L6, UBXN1, UXT, VMA22, VPS28, WDR83OS, ZFAND2B,
ZNF524
